Factor: NCL (nucleolin multifunctional protein)
Species: Homo sapiens
Database: ChIP-Atlas target genes
Method: ChIP-seq peaks within 1 kb of the transcription start site, averaged over public experiments; at most 1,000 genes are listed

Genes ranked by mean peak score (1000):
LOC389831, EEF2KMT, FAM86B2, RALY, TMEM141, OARD1, NFYA, MTRNR2L2, TP53RK, AMACR, TMEM53, ARMH1, ZNF595, DOP1B, KLHL26, FAM86B1, SRGAP2C, RUMY2, FHIP1B, ICE1, KIF27, PRMT2, SPATC1L, KAT6B, TMEM191C,
KCTD9, CDCA2, ACTR5, CD82, PDCL3, EEPD1, BANP, SLC27A1, ZNF565, ZNF146, ABCB8, VMAC, NDUFA11, KDM8, TMEM87B, OSBP, CYLD, SPATA2L, SRGAP2B, RUMY4, RUMY3, FAM156A, HDGFL2, GATAD2A, FARP2,
ZBTB35, ATF7-NPFF, ATF7, CPPED1, SAYSD1, L3MBTL1, CCM2, POMT2, GSTZ1, TMEM80, DEAF1, CORO1C, MAPK7, ITFG2, FBXL12, B9D1, OGDH, ZDHHC5, WARS2, ZBTB3, MAOA, SIVA1, APEX2, VPS35, ZNF444,
DOLPP1, MTMR9, TOMM40, SLC2A8, FAM168A, CDON, CIC, ARAF, AP2A1, KHSRP, CARD19, RBM15, TSEN34, SP1, MBOAT7, ZNF92, RASSF4, STARD9, ZNF699, SWSAP1, GTPBP6, ARL13B, HNRNPL, ARMC5, PPP1R3F,
TMEM38A, SMIM7, UCP2, LONP1, CATSPERD, FBRS, KMT5C, OPA3, NFE2L1, MACROD2, SEC16A, C9orf163, WDR62, THAP8, PTGER4, ACSS2, ATP8B3, PIK3R2, ARHGEF10, DNAJC9, ZNF254, MOSPD3, PACS2, BRF1, NUBP1,
GSK3B, HDAC6, PLEKHO2, RIMOC1, LIMS1, SARS2, MRPS12, MIER1, HMGCS1, DNAI4, LRCH4, FBXO24, ZNF56P, BRPF1, ZNF438, MTMR4, ZNF558, SPAG7, U2AF2, MRPL54, LOC114841035, FKBP2, APBA3, HS3ST3B1, RPP40,
ZNF524, FIZ1, TRIM68, HSPA13, ZFPM1, APEH, SPTAN1, TSACC, ELL, CDV3, CCT3, AKTIP, MYH9, PGAP2, TMBIM6, ZNF333, PLK3, ZNF181, HEMK2, ERCC4, RAB40C, SLC25A42, NAPA, VPS26C, SMDT1,
IMMT, WDFY2, CCDC9, RGS9BP, ANKRD27, CELSR3, RAB5B, RALGAPA2, KIF1C, INKA2, INCA1, LMNA, FDXR, UBTD1, SEH1L, P4HB, MMS19, ERCC6, TCAIM, HNRNPF, RPS19, KPNB1, GRSF1, ZNF260, PITRM1,
BAZ1B, MEX3C, MAGI3, EGR1, ATP13A1, CNOT3, ZNF497, PCNA, CDS2, SPRYD3, ARRDC4, MICOS13, HSD11B1L, SIN3A, LIN52, ALDH6A1, PPM1B, SP4, TMED1, SIX2, PDXDC1, PDHX, APIP, ATP5MC2, ZNF697,
ZBTB20, ACAP2, SRGAP2, RUMY1, PDCD6, EXD1, CHP1, TRIM28, CCDC59, UNC13D, UTP18, TSSC4, SRSF2, MFSD11, MBTD1, ASF1B, RABEP2, NBPF1, RMI1, HNRNPK, TFE3, CKS2, ZMYM2, SEC14L1, GRK6,
HNRNPA1, CBX5, ZNF33A, LPCAT3, IFT52, ALKBH7, CASP9, ELK1, FLYWCH2, SLC35A5, IFT27, GSK3A, ENSA, DCLRE1B, ATG3, AP4B1, RRAS, PCTP, TARS1, RAB8A, EIF2AK3, CAMTA1, RBX1, ANKRD36, SETD5,
DCUN1D4, ACTR1A, SNRPA, SDR39U1, IPO13, ACTMAP, NAA35, GNE, C12orf57, SPAG4, SMPD1, CTDP1, ZNF493, YWHAH, SH2D3C, INVS, ERP44, VCF2, ZNF503, SGPL1, PIP4P1, INTS13, FGFR1OP2, PHPT1, DERL3,
YJU2, DNAJA3, DENND2C, PCNX3, GOLGA6L2, PAQR4, MGAT1, UNC13B, TMEM218, SYS1, GPHRB, YWHAG, SEC23B, IQUB, ELAPOR2, SNRPD2, QPCTL, C9orf85, BMS1, ABHD17B, SRD5A1, NAGK, HNRNPR, LMNB1, IDI1,
TOR1AIP1, TCF25, MAP3K3, SLC35C1, ITSN1, CSE1L, CRYZL1, ARRB2, RBFOX2, PSMG1, ZFAND3, NT5C3A, SRCAP, LOC730183, IL17RA, ARHGEF9, TTC9C, TBC1D25, HNRNPUL2, CACFD1, TRIM35, PTK2B, EMD, ALMS1, ALAD,
TOM1, TARBP2, PCCB, FAR1, ZNF557, ZNF658, MPND, SLC35E2B, PSMC3, ELMO2, SHBG, FXR2, CXADR, CBLB, S100A16, DIABLO, POLG, NAMPT, LRIG2, GALNT18, CAP1, SLC25A25, NAIF1, ZNF100, TSTD2,
SESN3, NCBP1, ZSWIM9, LIG1, RAP2A, PRDM10, MXD1, ASMTL, GGN, REEP6, PCSK4, FSIP1, THRAP3, IRF2BP1, ABL1, ZFP14, THAP6, SPTY2D1, NBPF12, ZFP91, TMEM91, RELL1, POLM, NCOA2, MLEC,
LPXN, TSLIG3B, B9D2, AXIN1, FAM111B, CZIB, CLDND1, MBD4, IFT122, ZBTB37, WWOX, SWI5, PHF1, GOLGA2, FOXN2, OCEL1, ZNF875, TRIM24, TLE4, GPSM1, ZNF624, TRIM37, TLE1, RPIA, RNF103-CHMP3,
RMND5A, PAX9, CDCA7L, ZNF107, UFD1, NDE1, MARF1, CDC45, TNFRSF21, C1orf174, ZNF138, TRAPPC6A, COX10, BLOC1S3, STXBP3, SNX16, RRAGB, NIPA2, NADK2, LRIF1, GSTA4, CENPN, TSPAN9, TMEM87A, NUDT16,
GANC, TENT5C, TEDC1, SMIM11B, SMIM11, PATL1, SNRPD3, MCM3, GUCD1, ATXN7L3, USP16, TAX1BP3, RIC8B, EMC6, RPGR, TBCB, SLC20A1, RBMXL1, POLR2I, PIK3R3, KGD4, KYAT3, GDPGP1, CIB1, SH2B3,
MSL2, RNF130, POC5, PDE4DIP, MON1B, IRX3, COQ7, ZFP41, TMEM131, NCOA4, ACOT9, GLRX5, CCDC61, ALKBH5, ZNF708, SYNGR4, FAM156B, CEP97, TSNAXIP1, RANBP10, PPP2R5C, HSPH1, CHD6, ZNF724, SP2,
TENT4A, MIS12, DERL2, DCXR, CD58, ZNF263, TOP1, MORC3, GNB2, CTSL, ALDH4A1, EGLN2, ASCC1, ANAPC16, DYRK1B, CARS1, BBS9, ATOH7, WDR77, ATP5PB, AP3M1, AGFG2, ADK, TBC1D17, MADD,
CAPNS1, AKT1S1, PPP6R3, PMVK, FAM151B, UBFD1, TMEM109, EARS2, ABHD2, RSU1, TMEM45A, TFCP2, NUDT7, NBN, GPT2, ZNF787, ZNF420, ZBTB21, HSPA8, GNAZ, CCDC146, ANKHD1-EIF4EBP3, ANKHD1, ZNF687, WEE1,
NANP, FAAP24, CEP89, WDR13, SEC11C, HYCC1, TRIQK, TMED4, SOWAHC, SORD, SEPTIN10, MED11, GABPA, ATP5PF, ZNF808, RCBTB2, ERI1, DMAC2, BCL2L1, SETD4, DUSP23, CMTR2, ADGRE2, RPS6KA5, ERV3-1-ZNF117,
ERV3-1, DGLUCY, ADAMTS15, SF1, ERICH1, MAN1B1, ZMYM5, ZCCHC24, DLD, TTLL5, THAP1, TEF, SUCO, SEC11A, MRPS30, ERG28, CCDC15, AHCY, OTULIN, ADI1, RBIS, PTPA, PRRC2B, PJA2, EIF3M,
CRAT, SEMA4F, PPFIBP1, MEIG1, DUS3L, ZNF25, RNF224, PTPN2, ZFAND4, PARP2, BRMS1L, COMMD8, ASH1L, TUBB4B, SMURF1, CPEB4, CHD1, MIB2, GLI3, CLCN5, AMER1, TMEM52, SMG9, SLC25A27, SF3B6,
PDE8A, MTRNR2L8, FAM228B, DNAJC28, CYP39A1, CEP192, LAGE3, DRAM2, CEPT1, STARD3NL, RRM2B, PIMREG, NRL, DCAF11, ZNF567, PBLD, MAGED2, LGALS1, HNRNPH3, GTPBP1, FBXO25, C21orf91, ATXN3, PEX16, MAP3K14,
LRRC45, CENPX, ANXA7, SNTA1, RCCD1, CDC5L, ZNF219, ZNF180, NR4A1, L3HYPDH, KCTD7, JKAMP, GPSM3, SLC12A5, HDHD5, GPBP1, SACK1D, EIF5A, ECSIT, TMEM170A, SLC35H1, GRAMD1A, EHBP1, CD2AP, STIP1,
RPL26, RNH1, PHF8, OTUD5, BRIX1, ZKSCAN5, VPS26A, SLC35B4, RXYLT1, RPS6KA2, NOL8, MRPL17, KPNA3, HELB, EID1, CREB3L2, CENPP, BCAS3, ALDOA, RAB22A, KATNIP, GTF3C1, FNDC11, RAB3A, PPME1,
PDIA4, MVK, INPP5A, DTX4, CCDC6, C2CD3, ZSCAN22, ZNF488, ZNF253, YIF1B, UCHL3, TRIM45, RNF5, PPA1, NOTCH2NLB, DDX18, COMMD6, CHCHD2, AHCYL2, AGPAT1, ZNF430, ZNF383, RNMT, PIAS4, KIFC1,
KCNC3, FDFT1, MIMS1, CS, CRY1, ANO10, MUC1, ANKRD36C, PDE4C, COXFA4, DNAJC21, CEP295, BUB1, ZNF273, TMEM260, SPIN2B, SLC25A26, QTRT2, PINX1, OSBPL2, MAP4, LMBR1, HEATR3, CCDC191, SYNJ1,
PCBD1, DPP3, CCNT2, ADCK5, ZNF680, VPS26B, VAMP1, TSC1, STOM, SHPK, SECISBP2, RFXANK, RAP1A, PTGES2, PTDSS1, PHRF1, PDHA1, NCAPD3, MTERF3, INTS9, HTT, HMBOX1, GINS4, GFI1B, EIF3J,
DKC1, DACT3, CTNS, CTH, CDIN1, CCDC12, CC2D1B, BORCS8, AFG3L2, ZBTB5, TTF2, POC1A, NMT1, NAP1L1, HINFP, DCAKD, DAZAP2, CSDE1, ARMC2, YARS1, TMEM106B, S100PBP, RAB26, MYPOP, DDX20,
ZSCAN32, ZNF66, ZNF485, ZNF174, WDR87, SLC25A28, SIPA1L3, SHCBP1, SETD3, SBNO1, RALGAPB, IMPA2, CRIP2, CCNK, ZNF607, VPS13A, INTS7, DTL, CAPRIN1, BZW2, ASAH1, ANKMY2, WDR5B, WDR3, TMEM182,
SKA2, PRR11, OGG1, MYO9B, MICALL2, SLC67A2, HAUS8, GDAP2, FAH, CTR9, COX14, CDK4, CDK16, CBR1, TBC1D10B, SIM2, PEPD, MYL11, LOC100132202, LINS1, HINT2, GUK1, CSTF1, AURKA, ATP1A1,
ASB7, TTC12, TENT4B, TAP1, TADA1, RHEBL1, PSMB9, MGST3, ILF3, GBE1, FAAP20, ETF1, DROSHA, DPF1, DNAJB12, C5orf22, PPP2R1A, PPAT, PAICS, WDR44, SIKE1, RPL35, PPOX, LUC7L2, KRT80,
IFT88, IFNAR1, GNAI2, FMC1-LUC7L2, FMC1, EZH1, HAPSTR1, ATP23, ARPC5L, ACTN1, ZNF322, SUGT1, PEMT, NUDT8, NUDCD1, KCNK5, CHMP3, ALDH16A1, ZNF429, RAD54B, PSTK, PIN1, PIGU, KAT7, HBP1,
EVI5, CNOT1, CAVIN3, BICD2, UBE2C, SIRT5, RALBP1, PAXBP1, PABPN1, MRPS18B, DNM1L, CYTH2, CFAP20, CCDC90B, C16orf46, ANKRD12, ANKRD10, ABI1, POMK, ZBTB22, TRIM36, TECR, PRKACA, PHACTR4, OTUD6B,
NUTM2E, HEMK1, DNAJB1, BCL10, ASPH, ZWINT, TRMO, TNKS, TMEM68, TGS1, SDHB, RUVBL2, POLD1, PLSCR2, NDUFV3, NCKAP5L, LTN1, JUP, GYS1, FZR1, EDA, DIP2A, ABCC10, ZNF571, ZNF540,
ZNF487, SEPTIN7, GDF5, DDX5, CEP250, BBLN, ZNF527, TMX2, TMEM263, PSMD5, NSUN3, NR6A1, MED19, FOXD2, FCHSD2, DTX2, DHFR2, DELE1, CRKL, CARNMT1, AURKAIP1, ATG10, ZNF566, ZNF143, ZC2HC1C,
WDTC1, TCAF2, STARD4, OXR1, NQO1, MBD1, MAN1C1, KIFAP3, HMGN1, FNTB, DDX11, CHCHD5, ATP6AP2, BMAL1, ACYP1, ZNF529, TP53I3, PRRC2A, NRSN2, NOTCH2, HERPUD2, FBXO4, CHKB, ZNF337, YPEL5
